Organism: Caenorhabditis elegans
Source: Alliance of Genome Resources disease annotations
Evidence codes: IEA electronic annotation

Associated genes (2):
- ensh-1 (Fibrinogen C-terminal domain-containing protein): marker via orthology, IEA based on Angpt2 (Rno)
- pyr-1 (Glutamine-dependent carbamoyl-phosphate synthase): marker via orthology, IEA based on Cad (Rno)

Further genes annotated to more specific terms (4):
C53B4.3 daf-16 dcr-1 pax-3

Disease: rhabdomyosarcoma
A skeletal muscle cancer that arise from skeletal muscle progenitors.
Identifier: DOID:3247
Synonyms: rhabdomyosarcomas
Parent terms: is a skeletal muscle cancer
Child terms with annotated genes: embryonal rhabdomyosarcoma (2); alveolar rhabdomyosarcoma (2)
